# GO0046321 positive regulation of fatty acid oxidation

Organism: Mus musculus
Source: miEAA, miRWalk GO mature

microRNAs (2):
mmu-miR-27a-3p, mmu-miR-696
